Nerve Pain
Homo sapiens, DisGeNET, curated associations

UMLS: C0751372
Class: Sign or Symptom

Associated genes (16):
- AGER (advanced glycosylation end-product specific receptor): score 0.30; CTD; 1 papers
- CACNA2D1 (calcium voltage-gated channel auxiliary subunit alpha2delta 1): score 0.30; CTD; 4 papers
- CYP17A1 (cytochrome P450 family 17 subfamily A member 1): score 0.30; CTD; 1 papers
- GFRA1 (GDNF family receptor alpha 1): score 0.30; CTD; 1 papers
- GRM5 (glutamate metabotropic receptor 5): score 0.30; CTD; 1 papers
- HMGB1 (high mobility group box 1): score 0.30; CTD; 1 papers
- HTR2C (5-hydroxytryptamine receptor 2C): score 0.30; CTD; 1 papers
- NTRK1 (neurotrophic receptor tyrosine kinase 1): score 0.30; CTD; 1 papers
- OPRM1 (opioid receptor mu 1): score 0.30; CTD; 2 papers
- PRKG1 (protein kinase cGMP-dependent 1): score 0.30; CTD; 1 papers
- SCN9A (sodium voltage-gated channel alpha subunit 9): score 0.30; CTD; 1 papers
- SCN10A (sodium voltage-gated channel alpha subunit 10): score 0.30; CTD; 1 papers
- TAC1 (tachykinin precursor 1): score 0.30; CTD; 1 papers
- TNF (tumor necrosis factor): score 0.30; CTD; 1 papers
- CXCR4 (C-X-C motif chemokine receptor 4): score 0.30; CTD; 1 papers
- GAL (galanin and GMAP prepropeptide): score 0.30; CTD; 1 papers
